D-amino-acid oxidase activity
Schizosaccharomyces pombe, Gene Ontology annotations

Catalysis of the reaction: a D-alpha-amino acid + H2O + O2 = a 2-oxocarboxylate + H2O2 + NH4+.

Identifier: GO:0003884
Parent terms: is a primary methylamine oxidase activity
Child terms with annotated genes: glycine oxidase activity (1)
Aspect: molecular function
Evidence codes: IBA biological aspect of ancestor; IDA direct assay; IEA electronic annotation

Genes annotated directly (1):
- dao1 (D-amino acid oxidase): enables, IDA PMID:22986818; IDA PMID:23085840; IEA; IBA
